# cytokinin biosynthetic process

Organism: Aspergillus nidulans FGSC A4
Source: Gene Ontology annotations
Aspect: biological process
Evidence codes: IBA biological aspect of ancestor; IEA electronic annotation

The chemical reactions and pathways resulting in the formation of cytokinins, a class of adenine-derived compounds that can function in plants as growth regulators.

Genes annotated directly (2):
- ANIA_06548 (LOG family protein): involved in, IBA; IEA
- ANIA_07925 (LOG family protein): involved in, IBA; IEA

Identifier: GO:0009691
Synonyms: cytokinin anabolism; cytokinin biosynthesis; cytokinin formation; cytokinin synthesis
Parent terms: is a cytokinin metabolic process; is a hormone biosynthetic process
